legs
Homo sapiens, Harmonizome dataset GeneRIF Biological Term Annotations

Set type: biological term
Association: gene-biological term associations from literature-supported statements describing functions of genes
Measurement: association by literature curation

Genes (28):
BTBD9, C9orf72, CLOCK, DRD3, EDN1, EDNRA, EPAS1, FMR1, FTMT, HIF1A, KCTD18, LRRK2, MAP2K5, MAPT, MEIS1, NOS1, PCDHA3, POMC, PRKN, PTPRD, RLS4, SLC11A2, SLC1A2, SNCA, SPATS2L,
TIMM8A, TNC, TP53
